Organism: Canis lupus familiaris
Source: Gene Ontology annotations
Aspect: biological process
Evidence codes: IBA biological aspect of ancestor

Genes annotated directly (1):
- SWT1 (SWT1 RNA endoribonuclease homolog): involved in, IBA

GO term: nuclear mRNA surveillance of mRNP export
The set of processes involved in identifying and degrading incorrectly formed or aberrant nuclear mRNPs docked at the nuclear pore complex prior to export to the cytoplasm.
Identifier: GO:0071032
Synonyms: nuclear mRNA catabolic process of mRNAs in aberrant mRNPs; nuclear mRNA quality control of mRNAs in aberrant mRNPs
Parent terms: is a nuclear mRNA surveillance
